Phenotype: abdominal 6 ventral longitudinal muscle cell
Species: Drosophila melanogaster
Database: FlyBase phenotype annotations (phenotypic class, or the anatomical structure affected)
Description: Any muscle cell (FBbt:00005074) that is part of some abdominal 6 ventral longitudinal muscle (FBbt:00058696).
Identifier: FBbt:00000891
Synonyms: A6 VL cell
Parent terms: is a A1-7 ventral longitudinal muscle cell; is a abdominal 6 longitudinal muscle cell; part of abdominal 6 ventral longitudinal muscle
Child terms with annotated genes: muscle cell of abdominal 6 ventral longitudinal muscle 1 (3); muscle cell of abdominal 6 ventral longitudinal muscle 2 (1); muscle cell of abdominal 6 ventral longitudinal muscle 3 (2); muscle cell of abdominal 6 ventral longitudinal muscle 4 (4)

Genes whose perturbation gives this phenotype (1):
- insc (inscuteable): insc<3> PMID:9347916

Further genes annotated to more specific terms (6):
Fas3, if, mys, numb, rho, Tig
